Organism: Mus musculus
Source: miEAA, miRTarBase mature

microRNAs (22):
mmu-miR-105, mmu-miR-1199-5p, mmu-miR-126a-5p, mmu-miR-129-5p, mmu-miR-150-5p, mmu-miR-1903, mmu-miR-1971, mmu-miR-1981-5p, mmu-miR-291a-3p, mmu-miR-294-3p, mmu-miR-295-3p, mmu-miR-302a-3p, mmu-miR-302b-3p, mmu-miR-302d-3p, mmu-miR-3097-3p, mmu-miR-3110-5p, mmu-miR-5101, mmu-miR-5125, mmu-miR-5127, mmu-miR-574-5p, mmu-miR-692, mmu-miR-717

microRNA set: A830018L16Rik
